Organism: Pseudomonas aeruginosa PAO1
Source: Gene Ontology annotations
Aspect: biological process
Evidence codes: IBA biological aspect of ancestor; IEA electronic annotation

Genes annotated directly (3):
- aceA (isocitrate lyase): involved in, IBA; IEA
- aceK (bifunctional isocitrate dehydrogenase kinase/phosphatase): involved in, IEA
- glcB (malate synthase G): involved in, IEA

GO term: glyoxylate cycle
A modification of the TCA cycle occurring in some plants and microorganisms, in which isocitrate is cleaved to glyoxylate and succinate. Glyoxylate can then react with acetyl-CoA to form malate.
Identifier: GO:0006097
Synonyms: glyoxylate bypass
Parent terms: is a carbohydrate metabolic process; is a glyoxylate metabolic process
